Omeprazole Metabolism Pathway
Mus musculus, SMPDB, Enrichment Map gene sets

Identifier: SMP0000613
Note: members projected from human orthologs

Genes (2):
Atp4a Atp4b
